SEMA3F (Homo sapiens): relations recorded in MSigDB transcription factor motif sets

SEMA3F has its expression controlled by ELK1; ESRRA; ETS2; LEF1; MYC; MYCN; MYOD1; RORA; SF1; TCF3; ZEB1; ZNF384.